Organism: Mus musculus
Source: NCI-Nature Pathway Interaction Database, Enrichment Map gene sets
Note: members projected from human orthologs

Genes (30):
Gnai1 Rac1 Raf1 Gnai3 Shbg Mapk1 Creb1 Plcg2 Akt1 Src Ar Ptk2 Mapk3 Plcg1 Map2k1 Gnb1 Gnai2 Plcb3 Gnao1 Pik3r1 Pelp1 Plcb1 Fos Gng2 Hras
Plcb2 Map2k2 Gnaz Gnrh1 Pik3ca

Pathway: Nongenotropic Androgen signaling
